Organism: Bos taurus
Source: Gene Ontology annotations
Aspect: biological process
Evidence codes: IEA electronic annotation

Genes annotated directly (2):
- IRAK3 (interleukin 1 receptor associated kinase 3): involved in, IEA
- HDAC6 (histone deacetylase 6): involved in, IEA

Further genes annotated to more specific terms (53):
LMOD2, TMOD1, VILL, MAP2, TMOD4, VIL1, CLASP2, TMOD3, CAMSAP1, ADD2, TMEM39A, PHF23, HDGFL3, APC, PLEKHH2, CAPZB, GSN, SPEF1, SCAF8, SVIL, CKAP2, SPTBN2, CLEC16A, CIB1, CAPZA3,
PIK3CA, ADD3, NAV3, CLASP1, TAOK1, CAPG, GAS2L2, SPTBN4, LMOD1, UBQLN4, SPTB, TWF1, SCAF4, LMOD3, SPTBN1, TTBK2, CAPZA2, TMOD2, CAMSAP2, AVIL, ARHGEF2, KATNB1, EPS8, BMERB1, CAPZA1,
SWAP70, SCIN, LIMA1

GO term: negative regulation of protein-containing complex disassembly
Any process that stops, prevents, or reduces the frequency, rate or extent of protein complex disassembly, the disaggregation of a protein complex into its constituent components.
Identifier: GO:0043242
Synonyms: down regulation of protein complex disassembly; down-regulation of protein complex disassembly; downregulation of protein complex disassembly
Parent terms: is a regulation of protein-containing complex disassembly; is a negative regulation of cellular component organization
Regulates: negatively regulates protein-containing complex disassembly
Child terms with annotated genes: negative regulation of termination of DNA-templated transcription (2); negative regulation of autophagosome maturation (4); negative regulation of protein depolymerization (47)
